microRNA set: 17964270
Species: Rattus norvegicus
Database: miEAA, miRBase Pubmed precursor

microRNAs (1):
rno-mir-877
